torsion dystonia 6
Mus musculus, Rat Genome Database disease ontology annotations

A generalized dystonia that is characterized by early-onset generalised dystonia typically involing the craniocervical region with spasmodic dysphonia that has material basis in autosomal dominant inheritance of heterozygous mutation in the THAP domain containing 1 gene (THAP1) on chromosome 8p11.

Identifier: DOID:0090039
Synonyms: DYT6; THAP1-RELATED DISORDER; Torsion dystonia adult onset mixed type
Parent terms: is a autosomal dominant disease; is a Dystonia Musculorum Deformans
Evidence codes: IAGP association of genotype and phenotype; ISO sequence orthology

Genes annotated directly (1):
- Thap1 (THAP domain containing, apoptosis associated protein 1): IAGP from MouseDO; ISO from OMIM; ISO from ClinVar PMID:17576681; 1 more
